# dorsolateral TG part of the periaqueductal gray

Organism: Mus musculus (genes given as human orthologs)
Source: Harmonizome dataset Allen Brain Atlas Adult Mouse Brain Tissue Gene Expression Profiles
Set type: tissue
Association: gene-tissue associations by differential expression of gene across tissues
Measurement: gene expression by in situ hybridization

High expression (296):
RNASE1, CYSLTR2, DSG4, PSD4, MAGEB5, ZNF726, SLCO4C1, PRSS41, FAM227B, TTPA, BTN2A2, FFAR3, RAG2, TMPRSS3, RBM41, SRL, NAGLU, DMBX1, ADRA2B, ZNF175, PPP3R2, PLB1, CLEC6A, UTS2R, MPL,
PPARA, DNAI2, CLN6, ZMIZ2, ZNF189, MAK16, MYLK4, GPT2, AJUBA, PSMB9, RAB3D, BCL10, PIGL, CXCL6, TCERG1, VAMP4, SPINK1, CDC7, WDR73, TRAF4, TRNT1, RUMY1, OR13C8, FAM89A, ADAM17,
SMIM3, KIF20A, LRR1, UQCC6, NMRK2, MBNL1, ZBTB11, GPR20, PIGO, AFP, FLT3LG, NPAS1, CTPS1, SRPK3, TBC1D32, POFUT1, NEUROD4, NDC1, CIMIP5, CA14, CD83, SLC5A12, GLS2, ZFP37, LEP,
CLDN7, LYPLAL1, TRIQK, BNC2, CDK15, IGBP1, MRGBP, RNASE10, RAB34, EPHA8, LYPD6B, HEXIM2, PPP1R27, MYO3B, ZDHHC12, ALDH1L1, UGDH, TIMM23, EFCAB7, EFHC1, ZNF606, UGT2A2, TST, DSCAM, COXFA4L3,
OLFM4, PLSCR5, ZSCAN5B, TOPORS, SPIN4, DDX4, GBP5, SLC10A3, WDR75, LTA4H, INCA1, ZFP28, ZNF566, VGLL2, PCDHB11, ANXA10, FYTTD1, RUNX3, PPIE, PIGY, HNRNPA2B1, SASS6, ACMSD, SARS2, FXYD3,
PBK, FCRL1, QRFPR, DNAAF19, SLC67A1, FBXO9, MITD1, IL10, PIK3R6, CACHD1, TRPM1, LRRCC1, SLC25A43, KRT15, CDH24, PLA2G12A, PTH, SLU7, C1orf146, PDE6B, ANO4, CSF3R, ZPR1, NBAS, TMEM154,
PTPN11, PCDHGA2, MED1, NAP1L5, MDGA2, IL33, OR2B11, FAM81B, MRM3, CXCL2, PGM3, ZNF648, NIM1K, ADGRD1, UGT2B28, PRIM1, DOC2A, ZCCHC17, TLCD2, PPP2R3A, DHDH, EBAG9, ALG8, NKRF, TRMO,
GTPBP4, OGDHL, SLC15A4, EIF4EBP2, COX7A2L, MASTL, GSTCD, ZNF655, NEUROG1, JAG1, ABT1, LYRM4, RAB11A, PCDH18, TRIP11, ANGPTL3, SQSTM1, SLX4IP, TEX36, COL16A1, ZNF23, PDP2, PITX2, EPHB1, TRIM50,
PSMD5, CD300LF, SLC13A2, NAA25, TINF2, VN1R4, BLOC1S6, ATG5, RPTN, ERICH6, PHYKPL, CFAP20DC, TUBAL3, ANG, ACP7, NRIP2, SACK1D, ADH4, SLFN12L, LLGL1, OBSCN, NT5C3A, MIA2, IZUMO1R, CDK14,
SNX3, NOVA1, FN3K, DNAJC13, RIBC1, ARV1, MMP1, GMPPB, C14orf180, CSTF2, CNNM3, PCID2, SLC2A2, ORC4, ZBTB7A, PAPLN, DCP2, DDX31, HNF4G, VHL, LYRM1, ARID1B, WEE1, TMEM87A, UNC5B,
ACP1, NFKBIB, MTF2, DOP1B, ZNF395, TBC1D22A, KRT81, SCG5, SNX30, RND1, COL15A1, MFSD1, KIF16B, LSG1, MRPS9, USP40, MMP27, SPX, ALDH3A1, GHRL, CHORDC1, CHEK2, SEMA4D, ZNF407, EPG5,
EPHA10, MAGEB18, CCDC184, PPP1R3A, ZNF142, OR14J1, CAND1, MTHFD1, TTN, NTAQ1, A3GALT2, ZNF707, CCP110, OBI1, NDUFAF4, PLAC8L1, ARSJ, DHX36, SP1, SLC12A2, NSUN7

Low expression (258):
BCL7C, HTR3A, NEK5, GINS3, NKAIN2, ZBTB44, NSMCE1, SSC4D, CNTD1, PIBF1, STXBP2, RFTN2, SDCBP2, DCBLD1, LCLAT1, SERP1, CISD3, STX2, FMO5, KDF1, SLC68A1, DERA, TLR6, MYOZ1, CD28,
FBXO48, TMEM267, MOB1B, ZCCHC9, TMEM237, SYNGR4, C19orf25, FYCO1, SLC45A2, MIOX, OR2V2, MFRP, METTL22, LCMT2, PAFAH2, SMYD4, LTF, UCP2, ZBTB22, CHLSN, GEMIN4, PPFIA2, CNKSR2, CNTF, RAD51AP1,
GASK1B, ZFP41, DNASE2, OAS2, KLHDC8B, RSPO2, CLN3, MAML3, CBLIF, STEAP1, ZNF296, SDR16C5, ACSL4, MUC13, RASL11B, MMS22L, FABP6, SHBG, GET4, HPSE, DTNA, BCL2L10, CCL22, ATP6V0A4, EXO5,
ERMAP, MYH3, TMEM114, LYSMD3, CCHCR1, GDF9, FNDC3B, L3HYPDH, PRKAA2, TTR, PRND, SLC39A6, DHX40, STK4, TDRD3, REM2, EGFL6, KATNBL1, STARD13, DIO3, RNF144B, ADAMTS7, FBN1, GLRX2, COL7A1,
ADAMTS8, TBX4, ADAMDEC1, RNF7, RPL7L1, ABHD2, TBL1X, BSPRY, RBMX, FBXO6, NDST1, BUB1, CRTC2, NMU, OR5I1, LRRC40, FKTN, GUCY2C, KMO, GGT1, KRT24, SLC6A19, E2F8, MATN1, LMOD2,
GPR151, CARM1, TBCK, TSPAN31, CHRM4, MORN3, TM9SF1, PRSS23, PNRC2, PLA2G10, IRX4, IL12RB2, SLC3A2, NUAK1, MAP4K1, PROC, P2RY10, MS4A1, TADA2A, MAN1C1, NAA20, OTOL1, B3GALT2, HOMER2, IL2RB,
AMACR, EMCN, PRR16, CPLX4, SCML4, PKP2, CCDC122, TMEM144, RTL4, MBOAT1, GJA8, CCL2, RBP4, HES2, ACVR1C, MRPL57, ACTN4, FARS2, ZNF362, BRD3, CFL1, CST9L, ASB11, GTF2E2, VIL1,
FRG1, OTC, CIMAP1C, GCNT2, CFLAR, CYP26B1, RHOH, HHAT, MPPED2, XPA, LYPD8, HMGCS2, TSTD1, BTN1A1, ABHD5, TTLL8, HIVEP3, MSTN, RYR1, ZNF672, PARP14, RBM44, SKI, NPY2R, SPSB2,
HOXD12, TCEAL5, ZRANB3, MANBAL, BTBD9, SH2D1A, AGBL1, PGM2, ANTXR2, BCL9L, ORMDL3, KCNV1, KRT27, ARG1, MAGT1, OR11L1, PCDHGA3, HARS2, CCDC80, HOXC12, CYP2C8, LDLRAD3, F9, TOM1L1, EGLN2,
UHRF1, HAO1, LRRC18, CEP152, RCC1L, TM6SF1, FGD2, KRT31, CCN5, CDKL4, IL21R, HYAL4, SGCA, LRRC58, KCNMB4, MS4A5, SGPP1, ZNF446, SMAD2, HTR5A, SON, ZNF148, MKNK2, TRIM47, TLE4,
PRKAB1, TRIB3, ALPK1, SERPINB4, VCL, TMEM52B, STOML3, CTDSPL
